# arid3a

Organism: Homo sapiens
Source: Harmonizome dataset GeneRIF Biological Term Annotations
Set type: biological term
Association: gene-biological term associations from literature-supported statements describing functions of genes
Measurement: association by literature curation

AT rich interactive domain 3A (BRIGHT-like). This gene encodes a member of the ARID (AT-rich interaction domain) family of DNA binding proteins. It was found by homology to the Drosophila dead ringer gene, which is important for normal embryogenesis. Other ARID family members have roles in embryonic patterning, cell lineage gene regulation, cell cycle control, transcriptional regulation, and possibly in chromatin structure modification. [provided by RefSeq, Jul 2008] (NCBI Entrez Gene Database, 1820)

Genes (5):
TP53, CDKN1A, E2F1, ARID3A, MIR125B1
